Organism: Homo sapiens
Source: CellMarker 2.0
Tissue: Undefined
Condition: normal

Marker genes (2):
- IRX4 (iroquois homeobox 4): experiment (PMID 33321106)
- HEY2 (hes related family bHLH transcription factor with YRPW motif 2): experiment (PMID 33321106)

Cell type: Ventricular cell, Undefined
Papers: Modeling Human TBX5 Haploinsufficiency Predicts Regulatory Networks for Congenital Heart Disease. Developmental cell 2020 (PMID 33321106)
